cardiac jelly development
Danio rerio, ZFIN single-gene phenotypes, by affected structure or process

The process whose specific outcome is the progression of cardiac jelly over time, from its formation to the mature structure. The cardiac jelly is an acellular gelatinous matrix secreted by the myocardium and plays a central role in the septation of the heart.

Identifier: GO:1905072
Synonyms: heart cardiac jelly development
Parent terms: is a tissue development; is a animal gross anatomical part developmental process; part of heart development
Aspect: biological process

Genes whose perturbation gives this phenotype (1):
- med12 (mediator complex subunit 12): (decreased occurrence) med12<t25870/t25870>; s896Tg ZDB-PUB-180724-6
